ZNF644 (zinc finger protein 644) (part 2 of 2)
Homo sapiens, GTRD 20.06

Method: at least one ChIP-seq meta-cluster of the factor in the promoter, -1000 to +100 bp from the transcription start site

Bound genes, continued:
ENSG00000235945 AC023906.3 BRCC3 SRSF3 FABP5P3 LUCAT1 ENSG00000255236 ZFP37 CP MYO1A LYPLAL1 TTC1 COA3 RBM15B ODC1 RINT1 PAFAH2 ZNF451 RAB22A MIR5696 RNF41 ENSG00000281311 VPS51 ENSG00000226330 SMAD4
FOXJ3 ADSS2 SSBP3 SACK1A ATRN GGA1 PHLDB2 OR2AT2P ZNF221 A2M ENSG00000228933 USP31 LRRC75B AC105105.2 MAN2A1 YTHDC1 TPD52L2 AGPAT1 PITPNM3 USP32 AC008438.2 MAEA SDC1 GFM2 EVA1A-AS
ENSG00000259171 SLC13A3 AC087257.1 LINC00870 CD68 ENSG00000164616 MLLT10 ZBBX ZBTB44-DT ITPR3 UMAD1 PHACTR1 FLRT3 CTNNBL1 SLC41A3 ENDOV GALNT2 COQ5 ANKRD11 HINFP ARMCX5-GPRASP2 ZBTB20 DKK1 IL18R1 PHKB
ENSG00000174840 CCDC142 LOC102723834 RAB7A SRA1 KDSR ALG10B CDC5L LINC01586 IVD WNT9B POLR3C RAP1GAP NBR2 AC073257.1 IGSF23 DUSP9 CASC3 MON2-AS1 DYM ENSG00000280571 FEZ2 LINC01215 NECAP1 NMRAL1
PCAT19 SIK2 JMJD1C-AS1 ANKRD17 AGBL3 RNF121 SATL1 CMTR1 RBBP8 XRRA1 NUTM1 PDE4C UBASH3B RXRA NOP58 BIVM HID1 RN7SL684P RPTOR ENSG00000266933 VSIG10 ZNF391 ENSG00000225442 TUBA1B RIMKLA
NMI LINC03048 TMEM53 DNAJC9-AS1 ZNF133 RPL23AP82 MEIOB EXOC3L4 POGK CCN2 PDS5B LINC02131 NT5M CTXN2 AASS YES1 MIR5588 SMAD7 NELFCD EPM2AIP1 WDR91 AP000894.4 ZNHIT6 RPRD1B NBN
AKR1B10 DDX18 GLIPR1L2 ZNF69 ATPAF2 TYW2 AC104662.2 ENSG00000204872 NDUFAF4 MTCP1 LINC01843 UBAP1 ENSG00000232756 AC127024.2 TPM3P9 IFT43 RAB9A CDIP1 CCDC83 FMC1-LUC7L2 CAMKMT AKAP19 ZNF385B ZNF143 ABR
TEFM ENSG00000228350 TMEM45B TTBK1 DTD2 TLDC2 AC093424.1 PI4K2A ENSG00000255159 PRDX6 SNHG33 REEP5 ABHD6 ENSG00000228700 ENSG00000223797 NME6 VASP WNK1 INHBE SYCE3 ENSG00000279268 ENSG00000244480 LOC124900421 WSB2 CILK1
DSC2 CPSF7 LOC101928565 KRTAP2-4 AMT ENSG00000267751 MPC2 SYS1-DBNDD2 EVA1A SLC5A9 ENSG00000281656 GTF2E2 NFYC AC008063.2 ENSG00000272556 TMLHE LCN15 ARSH KIF1B MRPS26 LRG1 ENSG00000236617 SP100 ZNF25-DT H2AC17
COMMD3-BMI1 PLOD2 GATA4 AGPS-DT GCNT3 XPO6 YJU2 ADCY7 ENSG00000267634 RHOG ADAT1 MTR MCC ENSG00000145391 AC022146.2 NR2F2 BAG3 ENSG00000238150 AC114956.3 ENSG00000261420 TRPV2 RNF149 TRIM25 ISG20 KCTD19
ENSG00000228750 SRRM3 ACTR3B INTS14 FAHD1 RAB33B-AS1 GUCY2C ACSM1 APOA5 ENSG00000257763 RPL34 TFEB ANAPC5 SEC14L1 RN7SKP235 TGM2 ENSG00000236347 SLC7A6 HAL DRD3 ITGA2B ENSG00000227573 TBL1X Z93930.3 AQR
TM4SF4 TAFA5 EPHA10 ALAS1 ENSG00000283321 ASB15-AS1 NMD3 OTUD6B-AS1 DFFA FST NECAB2 COX7A2 SASS6 HNF4G PGM2 SYBU ENSG00000258017 WAPL-DT ENSG00000239969 C6orf47 TCIM SMAD3 ARHGEF17-AS1 ANO6 LOC105370409
KCTD16 MIR549A H4C4 SUGT1-DT SSUH2 JARID2 GEMIN6 MNMIP1 ABCA3 DYNLT1 COG1 NUP54 RIPK1 FUCA1 THAP6 ZNF337-AS1 ENSG00000271855 HLF METTL8 SUZ12 CBFA2T3 KIAA0513 LOC105370777 SOX6 UBE2Q1
ZNF852 RBM26 TSC22D2 EZH2 LINC01056 AK9 ST3GAL6 ENSG00000253227 ARRB1 RN7SL346P AIG1 LRIG3-DT TPT1 CCZ1P1 HEY2 HS1BP3 S100P HHEX SPRYD4 MBOAT7 PHF1 SCD MIR5091 HAMP B3GALNT2
RNF220 ACKR2 BMF KCNH1 HIKESHI KCNC1 USP11 MYO15A RSRC1 VDAC2 ST3GAL2 ENSG00000251164 NCOR1 NABP1 AP1G2 FAM227B ENSG00000236352 NUP43 ENSG00000215154 ENSG00000279650 RUNDC3A EVL RPL38 CDCA4 FAM86GP
RNF130 LRRC37B AL451137.2 CNKSR3 ABCC3 ZNF548 SERPINE1 C18orf32 SPINK13 RN7SL1 SCLY ETV6 SMAGP RNASE4 HPS1 TRNP1 KRTAP5-7 SLC14A2 COL27A1 ENSG00000259753 FCHSD2 AL353581.1 ENSG00000227383 PUS7L AL627171.1
LINC02251 BLOC1S5 SDHAF3 AC044839.2 TMEM185B LINC01619 ABCB7 ENSG00000278400 NOP56 SLC4A8 UBE2D2 MACROH2A2 ENSG00000259164 SAE1 ITGB8 PDSS2 ZSWIM1 ENSG00000196826 RNY1P6 SFXN1 CD22 NR1I3 TMEM14B C11orf21 GPATCH2L
BIRC5 FAM135B RPL27A SLC25A32 SORD2P OSBPL10 UBP1 CFAP36 SDHC TRIO RCL1 DDX42 CASK AL355472.2 FAM133B PNP ATP9B AL157400.3 MMAB TRAV5 LYPLAL1-DT ENSG00000271430 ENSG00000235084 CA10 RSPH3
MRPS31 RMDN1 DDX47 THEM4 RNF146 MIDEAS LINC02159 AC019197.1 PRCP SRBD1 AC025165.4 RC3H2 ENSG00000248993 SLC22A4 POLR1F HLA-A ENSG00000258665 PARL BRD3 AHRR PMS2CL PAH CCDC137 CRKL VWC2L
MVK UBE2L3 ARHGEF1 DCAF6 CCDC86 BRD2 AKT2 LINC01562 ENSG00000260537 ZNF564 RPA2 RNASE2 PKIG CPQ NFIA-AS2 ENSG00000237490 ENSG00000279565 EPHA1 FBXL19 HMGB2 ENSG00000271573 FAM27C RN7SKP57 PDLIM1 ZNG1F
TSPEAR-AS1 CEP192 SNORD54 PCSK1 ENSG00000274760 AL807740.1 CCDC57 WDSUB1 ARHGAP12 SLX4 ZNF439 PRLR DDX54 IGFL2-AS1 COL21A1 ARHGAP42-AS1 ENSG00000259943 PLA2G12A TPCN1 AP2S1 OPRM1 CYRIB CHEK2 VWA8 ZNF202
TCERG1 UBA5 CYP27A1 XNDC1N FAM107B ANXA2R-AS1 STX2 GPKOW H2AC21 ENSG00000279491 NKD1 ENSG00000253217 SHCBP1 KMT2C PIGH TNRC6A IFNLR1 AP000769.2 ENSG00000279742 ENSG00000245768 CARS2 EPHA2 MYNN RNU2-63P TRAPPC2L
AL139807.1 EHD2 AL354861.3 RHOC NDUFS2 SHLD1 SNRNP48 ENSG00000256377 SEPTIN7P13 DOCK6 AL135999.3 ATP5F1C ENSG00000265758 ENSG00000232022 C5orf34 DDX5 ECHDC2 LOC105274304 PALMD AL355001.2 NPY1R KIF21A BPIFB1 MCF2L2 AL583839.1
STK17B SGMS1 H4C8 AC073657.1 GPR176-DT ZMPSTE24 RN7SL288P MYRF ENSG00000260493 NTNG1 NEDD4L ENSG00000279546 AL160408.2 NUDCD1 DTWD2 SCG3 GSTA4 B9D1 HCG27 MC3R BKGD TOMM20L GTPBP3 EIF4A3 AP001267.2
CLPB UBA2 PIP4P1 SCAF11 TEX261 WDR87 RRBP1 CD70 AC005154.4 AVPI1 PPM1K RAB29 IFNAR1 RPL31P24 IQGAP1 TMC7 SH3GL1 CREB5 RBMS3-AS3 ANKAR LEMD1 ENSG00000237945 WDR7 FITM2 TPD52L1
BCRP3 UPF2 CROCCP2 NTPCR MISO1 FRG1-DT RMP64 TMEM108 SLC25A18 AC087239.1 AC073655.1 TMEM161B LOC124905119 ZNF460 INSR BCAR3 BAIAP2 FBXL17 LINC01999 ENSG00000283245 CSF3 AC012511.1 PGAP2 ENSG00000272869 AC068888.2
LOC127814295 STAMBP BLOC1S6 LINC00466 SNHG5 ENSG00000255508 AC092666.1 TTC33 UTS2B ENSG00000282024 ENSG00000272677 EXD1 ENSG00000250264 ENSG00000280187 CES1 RPA3 AC092916.1 MED11 CTH CCDC13-AS1 DNAH7 AC007114.2 PAPSS1 ENSG00000230595 ITGB3
CPSF1P2 PPP2R5A OCIAD1 CAPRIN2 UGT1A12P SMLR1 NDUFS3 C12orf76 DHRS12 ATP8B1-AS1 NCBP3 ABCA15P GORASP2 MTLN RNU2-17P ZNF101 KLHL38 GLG1 GNG5 MARCHF4 ENSG00000267047 ENSG00000270024 ZNF782 GOLPH3L LRRC8A
MMEL1-AS1 NFATC4 RNU6-813P PACSIN2 DDX19A AC010198.1 CAMLG TRAK2 LINC02458 AC138512.1 ARHGAP19-SLIT1 ABITRAM ENSG00000242797 NR1H3 ENSG00000260714 SLC4A2 UBE2K PARP4 FASN RASA1 ARHGAP24 TRAPPC5 ALG6 PCED1B OARD1
PCMTD1 POLR2D CLTA CYP4F3 ECI2 CCDC137P1 SBNO2 OTUD7B E2F7 POU2AF1 ASPHD1 ASPSCR1 ENSG00000267487 PICALM SLC39A3 LOC124904613 MAN2A2 AC114401.1 NDUFAF7 ENSG00000183308 LINC02098 LOC105375070 SPOP GOSR2 DOK6
NICOL1 GRM1 SEPTIN10 LYSMD1 DAP-DT PPIP5K2 TMEM37 PSD4 ABCC12 CASZ1 ANKHD1 FGGY IGLVV-66 TCIRG1 ELF1 ATP6V0A1 TMEM101 CYP2U1-AS1 AC100778.3 LINC02175 RORA-AS1 ALDH1L1-AS2 APP-DT ITGA1 SLC27A4
SLC25A25 PLEK2 DRC8 TPR C9orf85 EMG1-1 TAB1 MTRF1L SCUBE1-AS1 WDHD1 NPEPPS AC020908.3 ENSG00000213946 TLK2 TMC1 ENSG00000281938 ZNF417 F11 ENSG00000257878 GMPS AC068389.2 PRKCZ MYD88 MGRN1 ZFAND5
TMEM131 CCT8 LOC388282 RRAGA ZIM2 NELFA ENSG00000261227 LRSAM1 RAP2C KIF17 ASB6 ANTXR2 HNRNPD NPTN KCNH4 RSF1 YWHAEP7 TOR4A LMF2 NDUFS4 ATG5 ENSG00000259424 NBAS NBPF12 PPP4R4
AL158152.2 CEP290 H3P41 FTSJ3 SRP19 MRPL3 AAAS LINC02068 DIP2C-AS1 GID4 NOXO1 CIPC NPIPB2 LY6S-AS1 RFESD TMEM87B PSPH AL353622.2 PARP2 REEP3 EMSY RPAP2 SPON2 ESAM-AS1 IDH3B
RNA5SP44 AC013549.3 ENSG00000230695 ENSG00000240429 LINC01132 UBR7 PSMC6 EPC1-AS1 ENSG00000184414 AL033504.1 ENSG00000258465 GOLM2 AL353708.1 ENSG00000256591 LINC02093 H2BC5 SKA1 ZFP1 STK17A GLTPD2 ISM1 EPC1 NUFIP1 LINC02777 ZNF227
RPL9P14 ALDH3B1 DDX19A-DT GALNT12 SDC2 SNORD50B ATP5MF ANO10 CCL16 ZNF56P RNU6-1236P SNX7 APOL1 AL499627.1 DLC1 CKLF SLTM SMG1P3 STK38L AP3B1 LOC105377329 CTSB LINC01038 PPM1N RNPEPL1
FCGR2A ENSG00000230084 LINC02747 CYP17A1 TTC7A CNN3 CCNG2 DCAF8 PRDX3 STAG3L3 MRPL40 FANCI AC114956.1 RPL10A TPH2 AL592402.1 ATXN1 ENSG00000280193 RABGAP1 ENSG00000268133 ENSG00000256372 ENSG00000279591 LIMA1 TMPRSS9 OXCT1
SREBF2 AP001496.1 ENSG00000237301 VILL NCEH1 ENSG00000273217 ENSG00000264575 ACY1 COX11 CHD1L PLA2G4E-AS1 RNU6-2 PGF TRMU COQ6 RPPH1 ENSG00000279430 MIR584 AC008897.2 LCK SLMAP ENSG00000132204 VIP FCMR SEPTIN7P2
TRA2A ESF1 LOH12CR2 HLA-DMA LOC105369167 LSM4 FHIP1A GOLGA6A ENSG00000279286 HSD52 AC092140.1 MARCHF8 DDX55 CA2 MBL2 DDX25 UTP23 HMGXB3 FPGS RAB1A SYNJ2BP-COX16 AC005013.1 ZNF134 GHITM DENND2B
UICLM snoZ196 SCTR-AS1 INSM2 ETS2 LHFPL4 RCN1 TYMS ENSG00000259738 UQCRFS1-DT KHDRBS3 FAM229B TGFBR2 ENSG00000237298 MAPK11 FBXO4 MYO1E GOLGA4 ANKRD1 ENSG00000277112 BCL6 DYNC1LI1 VPS33A CNPY4 AC015912.3
CEP120 IARS1 AL023881.1 RNU6-433P HECTD2 ACTR1B AC005920.4 PIGM SH3TC2-DT ICAM1 AC015936.2 THADA LOC124900291 ENSG00000249494 HOMER2 ELL3 OSER1-DT RABGGTB FTL COSMOC ANAPC10 SNORD13P3 CAPS2 MIR759 NOL11
AL360270.3 SRP72 P2RX6 DLG5 LOC100419318 AC002310.2 LINC00240 AC005280.1 WASH2P EBP ZZEF1 CYP3A43 HADHB ARMC6 H3C10 SRCIN1 CYREN LINC02537 ENSG00000253669 C2orf42 EIF4E VEGFD DDHD1 FTCDNL1 RPS15P2
AHSA2P ENTPD1-AS1 VTA1 IBA57-DT TULP2 RNF216P1 TOMM34 ENSG00000203321 SUCLA2 P3H2-AS1 GPD1L TMEM144 TEX30 TNS1 GIT2 RPLP2P4 OXR1 PAQR4 DRG2 AC123595.2 ENSG00000262099 AC096920.1 PDE11A ARF1 TMEM255A
LUC7L CDV3 TMEM212 ATXN2L LRRC37A5P CBL ENSG00000276386 PCCA RNF187 CASD1 HINT3 C1QTNF6 ABLIM1 UTP4 GDF15 SRSF6 DNAJB11 AFAP1L1 EIF4A2 AL132857.1 ENSG00000272888 BCKDK NAALADL1 LCDR CTSH
BMAL1 SH3BGRL2 KNTC1 SLC6A6 PIM1 LOC105375781 C17orf113 WIZ SHOX2 TRIM47 HSPA4L MIR4458HG KLHL21 ENSG00000224505 DDX60L H3C9P AC008738.1 LINC01091 STOML1 WDFY1 PSMD1 ENSG00000248821 FRMD1 PTPRG ONECUT1
ENSG00000228327 ELOVL6 NNT NDUFAB1 SPINK1 HNRNPA3 LINC02991 PGBD5 FRAT1 SHOC2 TMC5-AS1 Z95114.4 ZNF775 GDF9 PNMT DIP2A TOMM20 CA13 HCP5 SEM1 LOC112267969 NYNRIN NLN PELO NCAPH2
KCNQ1 NLRC5 DCBLD2 PIH1D1 LINC00921 MRPS22 TRIM40 HEXIM2-AS2 MRPS27 PXT1 SLC25A45 ENSG00000234502 PAFAH1B2 LINC01960 AL590385.1 SLC17A8 CARHSP1 STARD13-AS CEP128 KHDC4 ENSG00000234350 PRM3 SLC66A3 SCLT1 ABCC4
JSRP1 AL049541.2 LINC00652 ENSG00000231170 PSMD9 SVIL-AS1 ANP32E MEIS2 CCDC71 AL355810.1 ELP4 DUSP19 ENSG00000205534 AC121761.2 KIAA0586 C1orf53 TTC13 FRA10AC1 MBLAC1 ENSG00000255254 PCNP NFIA-AS1 RBM39 SERPINA3 HDIP1
GET1 CRIPTO AP2M1 NR2C1 ENSG00000272459 SEC13 ZBED3-AS1 GPR78 ANKS4B RND3 RPL18P11 GPR176 ADAMTS6 ENSG00000258082 RGMB-AS1 ENSG00000248092 LINC00667 ENSG00000279883 FPGT-TNNI3K ARMH1 AC026202.3 C16orf95-DT CLDN11 TMEM150B CFAP126
ENSG00000214369 LINC02724 RPLP1 SERPINA4 ZNF511 FYB1 NAE1 ENSG00000217718 ZC3HC1 CCDC71L AC023137.1 CYP19A1 RBPJ TNS3 PSMC1 UTP3 XPOTP1 LYPLA1 ENSG00000260608 EMP2 CYLD-AS1 MIR145 AP001432.1 MTA2 PGRMC2
GFAP TFPI RN7SL3 TBC1D31 SLC60A1 PUM1 CXCL17 USP3 DEF6 SDAD1P1 PARP16 H2BC7 TADA2A TAP1 CIMAP3 AC002384.1 RMP24 RPL31 MYO5C ENSG00000218198 RPS27 AC010205.1 SHF FAM3C TRAPPC2B
ARNT CPS1 DNER ALG14 ENSG00000237361 PINK1 MRGBP NT5DC1 COASY SPEF2 RN7SKP12 MTDH ENSG00000237494 SMAD3-AS1 CD164 DNAJC7 ENSG00000279584 CFHR4 EMSY-DT SLC18B1 GOPC SMARCA2 RBM12B-DT CLN8-AS1 KDM2A
HNRNPH3 PTBP3 ENSG00000260914 NOP9 LOC124906194 SLC16A3 LOC124904242 AL136309.4 ACSM3 RAVER2 AHI1 STAP2 ENSG00000270507 UBE3C ACSL6 RNF103-CHMP3 CETN3 ENSG00000237352 DOK4 CCSER2 ZMYM6 HBP1 UNC93A MED27 B4GALT4
ENSG00000279909 ZCCHC17 AC016738.1 PRSS36 TSEN54 ZNF283 ZFP69B FLYWCH1 DNAJC25 MAF1 ARB2A CBX7 TTC21B HSPE1-MOB4 SLC36A3 NRBP1 TMEM231 TRMT13 TREH TUBA3FP ZNF30 RPS15A ENSG00000204860 ENSG00000258474 MPHOSPH8
ARMH4 AP002761.2 GPR158 TOMM5 FCRLA PRDM2 COPS7A RNF167 S100A2 ERMARD TBCB TXNDC9 FMNL2 UGT2B10 ENSG00000271399 CPNE1 ELMO1 TBC1D4 FUT8 ENSG00000270243 ORMDL3 C17orf75 RPS10 ANKRD53 RNU6-919P
AL365356.4 FBXL18 ENSG00000237265 LUC7L2 AL163953.1 ENSG00000228835 NBPF1 SPESP1 ETNK1 TBL1XR1 ZNF267 FMO5 NDUFB1 ENSG00000206828 CMC2 ZNF573 WDR72 CYGB LOC158434 SVIP C2orf92 ABTB2 GPR155 STAT4 SLC2A8
VMP1 CUL2 ERP44 L3MBTL1 OXA1L-DT GFI1 ADAM9 ZNF613 LPIN2 FRY ENSG00000186301 SNRPD1 FAM228B AKR1C2 ATP7A CARMIL2P1 CALR3 CDK5RAP2 ENSG00000259630 HNRNPF DAB2IP ENSG00000261427 MRPL28 CHILL1 LINC01909
ST8SIA1 NTN4 ENSG00000261220 CFAP276 ENSG00000277830 DMGDH TINF2 PRXL2A ENSG00000226803 EIF5B PIR PSTK DDX59 CCDC92B GART ENSG00000139323 LINC00216 PRH1 ZNF385A SEMA3G RBBP4 ENSG00000213888 AC026471.4 HOOK1 TFB2MP1
SYT4 SMIM35 LINC03023 ALOX12P2 MPC1 AADAT GNPNAT1 ABCC11 SFRP1 SDE2 LPCAT3 ENSG00000203546 LINC02008 CALCOCO1 PDHB CAT ST6GAL1 LAPTM4B BSG UMODL1 ATMIN XKR4-AS1 ENSG00000258186 PHAF1 AC090983.1
LOC124900275 ZNF271P ARMC3 ENSG00000237601 HIP1 ENSG00000266575 ZNF207 PPCDC LRRIQ3 ZSCAN26 NSFL1C ELOVL7 ACVR1C LOC101928093 ENSG00000250362 KAT14 EIF3J-DT AL359878.1 FZD1 NEDD4 CUBN ENSG00000223528 INPP5F PSPC1 SPRYD7
AL136115.1 AL117335.1 HSF2 ENSG00000267191 DSTYK CWC22 ARSG PCLO SOWAHC DDX17 SNORD33 FZD3 PRNP ESRP2 FAM21EP RN7SL310P BRCA1 SLC7A9 ZNF827 TPMT CCDC97 SNRNP40 PRODH2 C1orf210 NDUFS5
CLU NT5C3A RNASEH1-DT BPGM CLDN23 CHCHD5 KCNIP1-AS1 CROCCP3 SLC17A2 ENSG00000259579 TNFSF4 SIPA1L1 FRG1BP LINC01732 DEFB1 AGMAT RPL27P4 ITM2B RPH3A PER2 PPME1 DUSP16 ENSG00000276470 UGT2A3 TBC1D17
AC097532.2 CDKN2B PPM1K-DT CACNB1 TRPV3 EEF1AKMT1 CSGALNACT1 AC245014.1 RIT1 NUDT16-DT IMPACT AAMDC ABHD5 ZSCAN32 RPS10-NUDT3 GPX2 SLC25A10 SKAP2 PCDH1 NOS3 UBE2V1P4 INSYN1 PLAT METTL1 ENSG00000227589
RPS26P4 AC254633.1 GNPTAB PITPNC1 SMG1P5 GSK3B-DT MRPL35 PCGF5 ZNF519 AL136141.1 RBM19 PFDN5 FERMT1 ENSG00000236054 AC004817.3 LINC01399 ENSG00000267422 UBE2V2 DHRS4-AS1 ZNF235 RAB11FIP3 ZNF606-AS1 PRIMPOL NOS2 H1-0
NSL1 EIF3E MAP3K7CL ENSG00000228839 TMEM131L RUMY1 ENSG00000273015 PDE4A AL354892.1 STX18 ENSG00000212127 ENSG00000256448 HIVEP1 PLXNC1 NFE2L2 ENSG00000213204 TRIP4 MAP4K3-DT BARHL1 SZT2 HPF1 SH2D6 ZSCAN9 ENSG00000219391 CDC14B
TMEM182 STX3 ENSG00000224032 SUCLA2-AS1 ENSG00000228903 C12orf43 DHRS7 PARN AC004771.4 ZNF3 TSPYL1 ABCD4 PLA2G1B ADIPOR2 NUCB1-AS1 TNKS2 WAC RNU6-599P PIWIL2 DNAJC3-DT PIP5K1B CENPO PRR14 TFG TMEM229B
SMG1 COX6B1P6 DHRS4L2 APOC3 AFG3L2 EXOSC6 SLC22A23 WDR25 NOLC1 ZNF37BP FAM169A AC137579.2 SERPINC1 LARS2 MIR4500HG EPS15 RRM2 SULT2B1 LCP1 SLC44A4 TRAF6 IGFALS CMTM8 RNF24 ENSG00000254929
SPINT2 ENSG00000248227 ENSG00000280671 LINC01844 AC124276.1 FAM184A AC013762.1 ENSG00000244255 RTN4 ARHGAP5 NGEF HOXB5 ENSG00000239995 ZNF148 LOC101927609 HEXA-AS1 ENSG00000230201 NDUFAF6 SOD2 SCYL3 FAM161B TINCR AC008592.2 ATP6V1B2 COA6
METAP2 AC022392.1 C9orf40 CALB1 ACIN1 TMEM184A ENSG00000279865 SRARP ZNF514 ENSG00000251161 RALGAPA1 USE1 EBAG9 CABIN1 MRPL58 TVP23B SNX29 COA6-AS1 ASF1A ENSG00000233825 ZNF445 TDRD7 ZFYVE1 NT5DC4 EHBP1
SLC9A3-OT1 RMDN2 MATK GPAM FAM135A AL161937.1 AC005537.1 AC069213.1 ALB PKD1L2 PEX19 ENSG00000259409 ENSG00000283352 DOCK8 RHBG OTUD7A ITIH3 ENSG00000279964 SIL1 ZFX-AS1 CUL7 ENSG00000267552 BRI3BP MGST2 STAU1
RBM17 CD37 AL138831.1 ENSG00000280400 POLM HTR1A SRXN1 MUS81 RCAN1 MSMP OSBP2 CDHR2 Y_RNA AC012409.1 PIERCE1 NDUFS7 ZZZ3 CYB5R5 MIR3181 PPP2CA MIR5093 RPL36 GABRB3 SPP1 SMIM29
PKD2 HINT1 DDX11L10 AL161668.1 SPOCK2 NQO2 COQ2 ALKBH1 FBXO43 ENSG00000230310 SDR42E2 ENSG00000271714 PABPN1 PC CDH13-AS2 MZT2A FTH1 ENSG00000205794 SCAF1 PRORP ZFHX3 TSR2 TRGV7 MTPN HERC4
ENSG00000260338 LINC00395 TIGD2 CLK4 FBLL1 AOX1 PRPF31 CABLES1 ENSG00000283528 POTEF NORAD AUH FHL2 USP43 EDEM1 ARHGEF12 ROR1 AL513165.1 MRPL44 ENSG00000245910 AOC4P ENSG00000280362 RNASE11 SPIDR ZNF574
LOC124904154 RNA5SP21 NFE2L1-DT ZCCHC4 MAP3K20 CA8 LINC01629 ZNF562 NAGPA SEPTIN11 DCAF5 STARD13 NOMO3 DDX50 MIR5707 MMP15 IL40 CCR1 ZNF608 KDM5D COLCA1 ENSG00000259867 THUMPD2 TSPAN12 ENSG00000260274
DENND5B-AS1 POLR2B PRR3 SIK3 TTLL13 ZMYM4 ZNF892 H3C12 PLEKHG6 CLMN AL050320.1 RNF19B NUCB1 EPCIP-AS1 ITGA3 THBS4-AS1 JMJD1C ENSG00000226652 ZNF280D HMGCL UFC1 WFDC3 LINC01089 GS1-204I12.4 SLF2
CDC37 PLD1 RBM4B LRR1 CPNE8 HRCT1 PSMB2 RPP30 GALM GPR160 RASSF5 MAB21L4 PSME3 CPNE3 PRKCE AP001178.1 MBTPS2 SLC71A1 AC128709.3 ENSG00000261147 CENPM CENPH CRLS1 AC009093.2 KMT2A
SP1 ENSG00000276019 AC005342.1 CES2 ZNF622 HSD17B10 PSME2P3 GRAMD2B YIPF5 IKZF4 COG6 PYCARD ZMYND8 PRPF40A WASHC2C MAOB ENSG00000261348 ATXN7L1 CDC73 TMBIM4 UBL4A ENSG00000270069 PMFBP1 PDZD2 NECTIN2
AC110769.2 FGFR4 CSRNP1 ENSG00000259899 NOX1 PRRC1 POLD3 AC007780.1 NDUFC2-KCTD14 ENSG00000229167 TSFM ENSG00000279126 ENSG00000243583 OLFML3 CCNB1IP1 ZNF706 ADAM17 RNVU1-19 AC025048.1 SAXO6 COX7B ENSG00000262801 PIGW WEE1 GSAP
ZNF350 NFKBIA B3GNT3 NOP10 RNVU1-15 GMFB BOD1 FNBP1 EXOSC2 RNY1 POU6F2 CASP10 PACRG CSNK1D CHST10 ENSG00000230515 CLASP2 HLA-E ANKFY1 RPL4P6 ANLN RAB27A ENSG00000278966 RNF43 AL138885.2
AP001172.2 GKAP1 ARID1A MIR7-3 HMBOX1 ENSG00000237831 SMIM10L2B MED18 COMMD8 ADGRG7 DLX6 TAS1R1 TGILR ENSG00000253477 TMA16 AL354892.2 FOXN2 SVOP SLX9 LDLRAP1 TOPORS LCT-AS1 ALG1L1P SH3YL1 DET1
F2 BBC3 SERPINA11 SLC38A6 NR1H2 ENSG00000228393 ENSG00000228432 POLR1H PIGBOS1 PKN3 STK4 KDM3A SERPINA1 GINS1 ARMH3 PCBP1-AS1 DMAP1 AP001922.6 ENSG00000229931 SEMA6A ENSG00000214900 ATP10D C1orf52 ENSG00000264630 DCTD
UNC80 SLC1A4 AL139120.1 LOC107984948 ECSIT LINC00957 VAPA CPLX2 YTHDF2 LINC02961 POLR2M ZNF615 AC068025.1 SPSB1 ENSG00000213061 LOC105370460 MAP3K15 SNX4 LSM2 GPLD1 FAM222A DONSON CYP2E1 RIN3 TTC6
RNF2 ENSG00000204709 CCT6A ENSG00000230142 RNVU1-31 STX16-NPEPL1 CASP8 SYNJ1 STAT6 UBE2W C5orf63 ENSG00000231856 MAZ SUMO3 KLF15 SPAG9 TRMT5 AL122125.1 GLCE HPX MRPL16 SYT8 SYNE1 ACOT6 SERGEF
ENSG00000125514 MON1A POGLUT2 ARK2N MYEF2 PCBD2 HROB MT2A PPARGC1B CDHR4 AC012506.2 ENSG00000197536 LOC101929609 NEUROD4 IZUMO1 TUBA4A P2RX7 ENSG00000271538 AC068473.5 MAG KIDINS220 ENSG00000169093 ZNF24 PRPSAP2 ENSG00000283196
LOC730668 OS9 TBC1D5 PWP1 RFC5 VARS2 MCM4 TMEM150A SNORA50C MIMT1 UNC13D TMEM245 NKTR WBP1 ENSG00000274381 NLRC4 U91324.1 TUBB8P1 PIPOX ANKMY2 ADPRM RBM23 DMKN KBTBD4 ENSG00000253257
ARHGAP22 HOGA1 RPSAP31 RRM1 AC016700.3 NDE1 CCND2 BAK1 ZNF493 RPS15 VCPIP1 ZNF343 ORAI1 DCUN1D5 WDR70 ENSG00000224826 CAMP LINC02029 LRP3 EIF2A Z99572.1 SEC24C TPM1 IBTK ZNF274
ITGA9-AS1 HIPK1 TMEM45A ABCA6 KNG1 MCM2 EEF1E1 SH3RF1 POLG CYP20A1 LOC124902860 MTERF1 GEMIN5 KALRN ENSG00000272273 LINC00355 FARSA AC013546.1 MTARC2 CHPT1 PRMT3 NET1 AHCYL2 MVB12B GLCCI1
SMIM2-AS1 CYP21A2 ENSG00000273106 ENSG00000236591 VDAC1P13 WARS1 RCC1 PIGB LINC02410 AL392086.1 SLC38A9 DCUN1D4 ITFG1 FAM185A ENSG00000261439 SFI1 SF3B6 RN7SL30P GPSM3 CWF19L2 ENSG00000242198 AC092720.1 NF1 LRIG3 KCNS2
HAAO ENSG00000250771 CHFR IL13RA1 ENSG00000273734 SF3A3 DIAPH1 RALGDS ENSG00000235689 AC091271.1 ENSG00000256950 GRM7 DYRK4 ADNP TK1 PISD UTP25 FBXO38 ENSG00000260430 LINC02684 CRADD PMPCB ELL PLEKHB2 ENSG00000228293
GBA1 TPRG1 PEX2 CHCHD2 NAALAD2 RNU6-745P ZNF518A TNFRSF21 ABI2 TMEM63A IKZF2 GRB7 AC124067.4 PDS5A AC122710.1 ZNF25 MIEF1 REPIN1 ENSG00000226580 DOT1L ENSG00000269476 PIK3C3 CAPN14 PTCH1 ENSG00000243243
LPP-AS2 ZNF644 SPIN2B ENSG00000267475 SLC25A6 MYO19 GHR PHACTR4 FAM86B3P LINC02482 ACE2-DT SLC24A1 PLGRKT ZCRB1 CDK1 ZNF605 AC073651.1 PDXDC2P-NPIPB14P GLRX PLIN2 DNAJC19 SLC28A1 LIN54 SUPT4H1 CNOT4
YKT6 APOB PPP2R1B PSMD5 ENSG00000226747 TGFBRAP1 SCGB2B2 AL157400.5 ACAT1 ABCC10 ENSG00000253666 DDO APOH ENSG00000262445 PCLAF MIS18A-AS1 TADA1 WDR90 RNU6-8 LINC02259 AP003306.1 ENSG00000272172 HMGN1 RAPGEF2 LINC00523
FKBP3 ZNF280C COX7A2L TBC1D12 ARID4A PTP4A2 EIF4H LRRC61 SOX9-AS1 SLC25A13 CREBRF FAM222A-AS1 INO80B NEURL2 MTMR12 CUL3 KIAA0753 PHLDA3 RNF144B EXOC1 FDFT1 ENSG00000257252 CCNH LOC124900476 FAM76A
SOX5 DEPTOR SCAND3-AS1 ABTB1 ENSG00000258793 SEC22B AC092431.1 RBBP9 NOL3 SKIC8 RNU7-27P PSMD14 LIMCH1 SNX1 CFI ENSG00000228201 CLDN14 NDUFB7 ZKSCAN4 EBPL RBSN ENSG00000256164 SERPINA10 ARGLU1 TERLR1
ENSG00000261553 LINC02535 ORM2 PIGT STARD3 SAMTOR PRELID1 SNAP25-AS1 ENSG00000179141 EML2 DGKG MLF2 AL353708.3 LPP RPSA IL1R2 KCNQ2 POU6F1 SDAD1 AMZ2P1 RHOH ENSG00000229365 SLC4A7 ENSG00000259235 PRKAG1
NUDC MMADHC-DT CD274 ERCC6L2-AS1 LGALS8 RRP15 CFL1 STAT1 TM2D2 UBA6 AC116025.2 LIN28B SARS2 KDM8 RNU6-1227P ADAMTS7P4 UBFD1 PPM1E FKBP7 SUGP2 RASAL2-AS1 ARHGEF16 DYNC2H1 MRPS10 GHET1
CDADC1 CCDC68 GSTCD METTL3 TRIM41 ENSG00000270435 FAM76B KPNA7 HEMK2 SOCS7 AL136376.1 AP003472.2 WASL-DT MRAS MRPL50 CHGB GUSB DHRS2 TOM1L1 SLC49A3 MIR626 MAT2A ARID5B ENSG00000254027 CAMKK2
ZNF175 NHEJ1 SMIM10L1 IQCH-AS1 LOC105370921 LTBR DNAJB2 ZFC3H1 RNU6-1301P MIR7-3HG C1D AMBP LOC124904634 TUT1 HSD17B2 TRBV8-1 IL6R FBXO33 SEPTIN7P9 HNRNPLL RPL12P3 LINC00543 MAPKAPK3 AL356488.2 WDR11
DCAF13 SPCS1 TTK MRPL19 BTBD16 AL117332.1 SETDB2 SRP54 RHOF ZNF442 DNAAF4-CCPG1 ENSG00000275646 CDCP2 ENSG00000249746 LINC02210 RBMXL1 RAF1 COG7 IKBKB-DT FXYD2 SCRT1 SNRPE SSRP1 ZNF614 PREB
PLA2G6 APIP RNA5SP60 SEMA4C ELOVL3 CBLC RACK1 CARMIL2 ZSCAN16 Metazoa_SRP ENSG00000240992 PRKRIP1 AC078850.2 MAGI3 UGT2B4 TSR3 MYO15B MAP3K13 COPS4 LOC105377134 SEZ6L2 ENSG00000216412 FKBP1A LINC01322 TM2D1
RN7SKP91 KIFC3 PNPT1 FNDC3B BUD13-DT LOC105369187 GFER MRPS30 EPB42 SRRM1 AKT1 POGLUT3 ANXA9 BCL3 AL049780.2 CARNMT1 FMNL3 AC108058.1 IDH1 CAB39 ZNF627 SYN1 ATP13A4 PNPLA6 MAHAC
ZNF621 LINC01352 PGBD1 CTTN FBXO21 ACSM5 RNF186 AL132711.1 SSR3 AC022784.6 SUGT1 ENC1 ERMP1 RN7SKP92 KIF20B BLACAT1 PPP1R15A ZNF547 FAM47E RTTN OGA ENSG00000120709 ENSG00000245468 SFT2D3 PLPPR1
FARP1 KDM7A MATR3 DLG1-AS1 ENSG00000271040 HPD LMAN1L VIL1 NUS1 C11orf58 SELENOP ENSG00000224579 NUAK2 CKLF-CMTM1 MRPS9 AC013553.4 ARID4B ANGPTL8 CLGN ZFP36L1 ZNF444 HBS1L SLC38A11 ENSG00000237525 VWA8-AS1
LRP11 HCG9 FRG1CP XIST POLR1HASP PNKD SPICP4 MRPS12 MIR762HG POC1B-GALNT4 RN7SKP179 TMEM217 SGMS2 ENSG00000263199 NOL7 ENSG00000267140 ENSG00000279259 ETNK1-DT CARD8-AS1 ENSG00000255585 DLG2 AC126696.1 CELSR3 FMC1 TRIM46
AC114271.1 ENSG00000267001 KIAA1328 CELF1 SEPTIN9 CNP ITGAL DRAM1 LMNA GPATCH2 LAMTOR1 RNVU1-14 ENSG00000259342 SLC39A7 ERI1 PIGL NFATC3 ENSG00000267173 STX12 SOCS5 ENO1 NEU4 USP45 MAPKBP1 PRKAA1
RNF39 CCNJL BPNT1 TM4SF1-AS1 ARID2 DDIT3 R3HCC1 VGF SKIL ARPC3 MIR5197 GTF2E1 UCKL1 VWA7 AC108134.2 SLC9A1 ADO MRPS24 SEPHS1 UBE2Q2P6 TEC AL359711.2 CRK CRIP3 PLPBP
DTWD1 FGL1 CPN2 ENSG00000251675 FGF9 MAPK8 PDXDC2P ENSG00000259380 AP2B1 ZNRF2 P4HA1 SNRNP27 WDR36 TIMM44 ESD ENSG00000224086 GPC6 SLC2A9-AS1 GNL3L ELF2 TRIM24 CEP43 FAM186A ENSG00000236751 SNORD34
NID1 ERICH6-AS1 SPMIP3P1 AKT1S1 ZNF606 CCDC66 CDS2 STUM CFLAR-AS1 ZHX1-C8orf76 CPSF2 MED10 STARD7 USP14 PHYHIP LINC00479 IREB2 SMG6 GPHRB PIK3AP1 TMEM181 DNALI1 LASP1 SMAD5 LINC02577
SEPTIN7-DT GFI1B CMC4 AC004223.2 VEGFA DNAJC2 TAFA2 NXPH1 AC013451.2 HERC1 ENSG00000244382 TMEM8B ENSG00000276302 NUF2 CD300LG ABCA17P ENSG00000186854 LEAP2 BPIFA4P WDR59 ENSG00000241146 MID1IP1 MTM1 SNX27 SLC39A1
VPS41 RNU6-218P ENSG00000244619 ENSG00000231113 ZNF570 ANK2 YAF2 JMJD4 HPR ATP5MF-PTCD1 CEP70 HAVCR1 CHD6 LINC02168 REL ENSG00000224467 PRO1804 MEST AP003396.3 RUNX1T1 MIRLET7IHG SYNE3-AS1 NR0B2 DZIP1 SPART
GPR37L1 MBNL3 ENSG00000225640 ALLC ENSG00000279747 USP28 PPIL1 IL6ST ENSG00000280440 RAB33B ZSCAN31 WWP1 ABCF1 DHX57 ENSG00000105793 ENSG00000279362 ATP1B3 ENSG00000260209 COX7C CITED2 RYK ENSG00000232727 OLR1 EEF2KMT ZNF217
OIP5-AS1 RNFT2 ENSG00000252409 AC007655.1 NECTIN1 DDX11L5 RO60 PLXNB1 SULT2A1 SAMD9L MIR3663 NAAA FAM87A LRRC37A3 ENSG00000250629 PRPS1 ENSG00000259474 ANKRD46 MED15P9 ALG11 ARPIN-AP3S2 GPR39 TUBGCP3 RIPOR3 NPPA-AS1
HNRNPA1 PRKCH TNFAIP2 TSGA10 LINC00869 RPS2 CHST13 LMNB2 PTPRM METAP1D DRC2 FA2H MTERF2 AC012358.3 LINC01234 TAB2 TK2 AL354919.1 DECR2 ENSG00000273259 PATZ1 ALKBH2 ITGB2 UGT2B15 MTX3
AC134772.1 CHMP6 SEC31A DNAH11 EPHB4 TYW3 RAB3GAP2 GLYR1 MXD1 WDR74 TRIM50 CEBPZ TINAGL1 ENSG00000188002 TCAF1 TROAP LINC01794 POFUT1 HEY2-AS1 RANBP2 AC022884.1 ASGR1 AC009087.1 H2AC15 ZNF292
ENSG00000277413 CHD2 IL12A LOC124904695 CD55 LINC00310 ENSG00000226853 ENSG00000237888 MZF1 CIAO2A AC027801.1 GOLGA7B RNU6-880P DDC TRIB3 CIBAR1 TAFA4 MRPS17 AMN1 ENSG00000257155 MAP4K5 PLEKHM1 AC015912.1 MRPS2 MYG1
LINC01780 ENSG00000258655 CAPZA1 MINDY3 ENSG00000279744 MRPL46 COX5B ENSG00000111850 HNMT IFT38 PTEN ABCA5 TNFRSF1A HPN PACRG-AS1 UBE2E3 RBM25 TRDN ENSG00000279691 ZNF546 AL139230.1 CXXC1 ENSG00000275406 RING1 AL589990.1
ENSG00000280050 FNIP1 CRYBB2P1 PTPRK LINC02965 TNFRSF10D TRBV20-1 RC3H1 SCFD1 XPC IMMP1L WASL SMG7 AC009269.5 AGK-DT DENND1B ENSG00000204060 GLIS2-AS1 PRKD1 CMPK1 SLC38A1 SCAPER LOC101929698 NFIX EPB41L2
ENSG00000227722 RAB11A ENSG00000261645 MED9 SEMA4B DYNLRB2 AC021549.1 ENSG00000246250 ATP1A1-AS1 ENSG00000237980 CCDC25 PKP4-AS1 SNHG3 RALGAPA1P1 AMER1 HHATL ENSG00000215483 PRKG1-AS1 PTPA ATP5MC1 HDAC2 AP1M1 CYP4V2 ENSG00000213486 SNHG11
ENSG00000248050 C4BPA DYNC1LI2 SPATA17 ENSG00000220412 SH3KBP1 ACSL5 LOC93429 RPL22L1 MACF1 CHMP4B HRH3 WDR12 ENSG00000257921 CTSA CYP17A1-AS1 A2ML1 MLH1 KHK LIMD1 AC022336.2 MIR5708 ENSG00000218363 ESCO1 EBLN3P
ENSG00000227702 RPL7P44 LINC01506 STX16 ENSG00000261514 MIGA1 AL512506.1 GFOD1 BCL2L2-PABPN1 TANGO6 ZNF575 MIR4428 MFSD1 RNF141 NKX3-2 ENSG00000259088 ARHGAP26 SPSB3 GCSAML CCL15 AL121970.1 HPS3 HMOX2 SRD5A3-AS1 NIPSNAP2
MIR3622B PGBD4 ING4 CCL20 LAMB3 LOXL4 ENSG00000253549 SLC22A9 AL121583.1 ENSG00000257065 AP003119.3 ENSG00000260213 ENSG00000196295 C7orf57 MX2 MMS19 RNU1-47P DDHD2 LSM6 CST13P ENSG00000250103 ERCC6 LRRC59 LOC101929566 RNU6-323P
SYNJ2BP MECR ST18 DUSP11 CENPK FTCD DMXL1 ALKBH3-AS1 LRP10 PAK1 EGLN2 GPR157 CSNK1A1 STXBP4 NDRG1 LINC00862 TMEM259 PTP4A3 PAIP2 OLFM1 PSAT1 ENSG00000264300 MRPL22 VSNL1 CX3CL1
ATXN7L2 C3 GAB2 ENSG00000275944 ZFAND3-DT FAXDC2 IRAK4 SNX21 AC020891.2 GTF2B AC009093.6 ENTPD5 CXCL8 GFUS SLC36A1 HSPH1 UBA7 SH3TC2 DLGAP4-AS1 SNHG17 ENSG00000257800 CUTC MED23 HSD17B4 MIR1302-3
TSLIG3B OSER1 ZNF429 LINC02547 CSDE1 ERAP1 PCBP2 TEF CCNT2 ENSG00000273155 ENSG00000279205 MYO1D FBXO34-AS1 TAOK3 SLC22A11 ENSG00000283156 CHMP4C MIB1 GRAMD1C RNASE8 AL034428.1 RNF150 EEF1AKMT3 ASB1 SLC8A3
ENSG00000231304 NRAD1 PRCD DMAC2L WDR11-DT ACSL6-AS1 ARG1 RFT1 DOP1B ZFAT C6orf62 ENSG00000257114 PDXDC1 CSNK1G3 ILF2 FLOT1 STMN3 MXI1 ENSG00000268858 BMERB1 SCPEP1 FHL1P1 AC074327.1 TSSC4 LZTFL1
SEC24D MRPL37 ENSG00000251685 COPS5 LINC02615 EMC7 RNU6-9 ZNF551 RREB1 ENSG00000245322 LTBP1 TRAK1 HS1BP3-IT1 CACYBP RAG1 PRDM10 ERCC6L2 NFYA NRBF2 ERBB3 TSPAN13 WASHC4 BPTF MAP2K3 ENSG00000004866
SERPINB6 UTP6 FERRY3 POLQ SYP TSEN34 LOC124901405 ABCE1 NEMF LINC01778 ENSG00000170919 TMEM222 LINC02166 SERPINB1 ZNF326 OMA1 AC010327.5 MARF1 ZNRF1 MRPL39 VPS13C TMEM68 CDK19 SEMA3D GALK1
GSN AC022509.4 STXBP1 NUDT4 PTDSS2 GAS2L3 ZNF594 AQP7 DTL FILIP1L CD36 ENSG00000273171 SNHG31 STC2 SCP2 CPB2-AS1 ZNF775-AS1 NETO2 ENSG00000235822 PTK2B KCNAB1 ENSG00000223745 SORT1 FGF14 HECA
SAR1B AC233992.3 LOC107984851 CAMK2D ENSG00000197670 FGD4 SLC36A4 ANKUB1 DIP2C CCP110 POR LINC02542 C8orf44 RN7SKP192 FBXO5 SIX1 ENSG00000252045 MADD SLC7A11-AS1 CC2D2B TTC12-DT GNG4 PDGFB ENSG00000249216 ANG
ZNF593 AC111149.2 TXNDC15 LOC124904072 SLC33A1 GUCY1A2 ENSG00000233044 MAP1LC3B TJAP1 SPTLC3 C18orf54 BRIP1 AC005828.4 ECH1 KANSL3 ARHGAP44 BCL2L2 RASGRF1 RLIM FEM1A LHFPL2 C2orf76 ENSG00000233038 MRPS30-DT AZGP1
DHX33 ENSG00000267750 PLXDC1 ASCC2 VKORC1 ENSG00000271049 LOC124900538 AKAP1 ENSG00000257512 RNU4-60P ZBED8L SREBF1 TRAV8-6 ENSG00000227038 ENSG00000254275 MAPK8IP1 ENSG00000230438 NRL CASP4 CCDC15 AC087289.2 RC3H1-DT LOC124903667 RNU6-1216P
